# Measles (part 2 of 2)

Organism: Homo sapiens
Source: miEAA, KEGG mature

microRNAs, continued:
hsa-miR-548ay-5p, hsa-miR-6892-3p, hsa-miR-2110, hsa-miR-516b-3p, hsa-miR-1247-3p, hsa-miR-8089, hsa-miR-4685-3p, hsa-miR-181a-5p, hsa-miR-92b-5p, hsa-miR-3152-3p, hsa-miR-3153, hsa-miR-4753-3p, hsa-miR-1292-3p, hsa-miR-24-3p, hsa-miR-376b-5p, hsa-miR-4795-3p, hsa-miR-548o-5p, hsa-miR-3690, hsa-miR-4273, hsa-miR-297, hsa-miR-513a-3p, hsa-miR-452-5p, hsa-miR-3529-3p, hsa-let-7a-2-3p, hsa-miR-575,
hsa-miR-338-3p, hsa-miR-155-5p, hsa-miR-1233-3p, hsa-miR-4644, hsa-miR-4668-5p, hsa-miR-30e-3p, hsa-miR-6858-5p, hsa-miR-6797-3p, hsa-miR-548at-5p, hsa-miR-451a, hsa-miR-4746-3p, hsa-miR-454-3p, hsa-miR-885-5p, hsa-miR-6722-3p, hsa-miR-6768-3p, hsa-miR-373-3p, hsa-miR-571, hsa-miR-30a-3p, hsa-miR-759, hsa-miR-103a-3p, hsa-miR-6731-5p, hsa-miR-744-3p, hsa-miR-301b-5p, hsa-miR-6891-5p, hsa-miR-4747-5p,
hsa-miR-4310, hsa-miR-6859-5p, hsa-miR-1184, hsa-miR-623, hsa-miR-4498, hsa-miR-548ai, hsa-miR-4711-5p, hsa-miR-92a-2-5p, hsa-miR-204-5p, hsa-miR-6894-3p, hsa-miR-1261, hsa-miR-8082, hsa-miR-1825, hsa-miR-764, hsa-miR-664a-3p, hsa-miR-4640-3p, hsa-miR-5589-3p, hsa-miR-8073, hsa-miR-98-3p, hsa-miR-493-5p, hsa-miR-4698, hsa-miR-6832-3p, hsa-miR-519c-5p, hsa-miR-548c-3p, hsa-miR-4480,
hsa-miR-4505, hsa-miR-636, hsa-miR-455-3p, hsa-miR-4523, hsa-miR-6754-3p, hsa-miR-3129-5p, hsa-miR-300, hsa-miR-26a-5p, hsa-miR-3175, hsa-miR-3155b, hsa-miR-101-5p, hsa-miR-513b-5p, hsa-miR-6854-3p, hsa-miR-6745, hsa-miR-140-3p, hsa-miR-3158-3p, hsa-miR-1343-3p, hsa-miR-519a-3p, hsa-miR-4268, hsa-miR-374c-5p, hsa-miR-4312, hsa-miR-5572, hsa-miR-2276-5p, hsa-miR-4763-3p, hsa-miR-3190-5p,
hsa-miR-16-2-3p, hsa-miR-6510-3p, hsa-miR-2392, hsa-miR-34a-5p, hsa-miR-4704-3p, hsa-miR-1246, hsa-miR-96-5p, hsa-miR-4497, hsa-miR-3916, hsa-miR-211-5p, hsa-miR-3147, hsa-miR-6796-5p, hsa-miR-1324, hsa-miR-4423-5p, hsa-miR-548ar-5p, hsa-miR-1270, hsa-miR-425-5p, hsa-miR-3692-3p, hsa-miR-520g-3p, hsa-miR-1296-5p, hsa-miR-19b-2-5p, hsa-miR-6891-3p, hsa-miR-6739-5p, hsa-miR-4676-5p, hsa-miR-5588-3p,
hsa-miR-193a-3p, hsa-miR-8054, hsa-miR-508-5p, hsa-miR-6788-5p, hsa-miR-29a-5p, hsa-miR-505-3p, hsa-miR-633, hsa-miR-6089, hsa-miR-6794-5p, hsa-miR-125a-5p, hsa-miR-320d, hsa-miR-4469, hsa-miR-3121-3p, hsa-miR-106b-5p, hsa-miR-6757-3p, hsa-miR-4320, hsa-miR-372-5p, hsa-miR-6079, hsa-miR-3188, hsa-miR-770-5p, hsa-miR-4465, hsa-miR-202-5p, hsa-miR-374b-3p, hsa-miR-203a-5p, hsa-miR-635,
hsa-miR-4286, hsa-miR-5680, hsa-miR-4695-3p, hsa-miR-196a-3p, hsa-miR-200a-3p, hsa-miR-122-5p, hsa-miR-378c, hsa-miR-5701, hsa-miR-1295b-5p, hsa-miR-6868-3p, hsa-miR-330-5p, hsa-miR-548m, hsa-miR-105-5p, hsa-miR-219a-1-3p, hsa-miR-4279, hsa-miR-3140-3p, hsa-miR-335-3p, hsa-miR-5691, hsa-miR-3918, hsa-miR-424-5p, hsa-miR-664b-5p, hsa-miR-3652, hsa-miR-6835-5p, hsa-miR-483-5p, hsa-miR-6754-5p,
hsa-miR-4755-3p, hsa-miR-4693-5p, hsa-miR-6772-3p, hsa-miR-130b-3p, hsa-miR-4694-3p, hsa-miR-145-3p, hsa-miR-6507-5p, hsa-miR-1909-3p, hsa-miR-374b-5p, hsa-miR-4292, hsa-miR-5011-5p, hsa-miR-125b-5p, hsa-miR-663b, hsa-miR-4722-5p, hsa-miR-8063, hsa-miR-4662a-5p, hsa-miR-6833-3p, hsa-miR-6867-3p, hsa-miR-4666a-3p, hsa-miR-4651, hsa-miR-21-5p, hsa-miR-593-5p, hsa-miR-3913-5p, hsa-miR-5189-5p, hsa-miR-182-5p,
hsa-miR-6504-3p, hsa-miR-3689d, hsa-miR-4783-5p, hsa-miR-548g-5p, hsa-miR-605-3p, hsa-miR-6846-5p, hsa-miR-27b-3p, hsa-miR-4271, hsa-miR-522-5p, hsa-miR-2117, hsa-miR-889-5p, hsa-miR-4316, hsa-let-7i-5p, hsa-miR-4726-3p, hsa-miR-5699-5p, hsa-miR-3166, hsa-miR-502-5p, hsa-miR-6501-3p, hsa-miR-3619-5p, hsa-miR-5091, hsa-miR-323a-3p, hsa-miR-3606-5p, hsa-miR-641, hsa-miR-5197-5p, hsa-miR-301b-3p,
hsa-miR-9-3p, hsa-miR-3178, hsa-miR-6808-3p, hsa-miR-425-3p, hsa-miR-342-5p, hsa-miR-3125, hsa-miR-218-1-3p, hsa-miR-4276, hsa-miR-381-3p, hsa-miR-218-5p, hsa-miR-3612, hsa-miR-892c-3p, hsa-miR-6730-3p, hsa-miR-6516-5p, hsa-miR-6785-5p, hsa-miR-335-5p, hsa-miR-1285-3p, hsa-miR-891a-5p, hsa-miR-7112-3p, hsa-miR-6805-5p, hsa-miR-7160-5p, hsa-miR-5580-3p, hsa-miR-519b-5p, hsa-miR-4743-5p, hsa-miR-380-5p,
hsa-miR-367-3p, hsa-miR-377-3p, hsa-miR-4768-5p, hsa-miR-891a-3p, hsa-miR-378h, hsa-miR-4435, hsa-miR-455-5p, hsa-miR-183-3p, hsa-miR-6500-3p, hsa-miR-5580-5p, hsa-miR-4421, hsa-miR-582-5p, hsa-miR-5009-3p, hsa-miR-1180-3p, hsa-miR-5007-5p, hsa-miR-8485, hsa-miR-1306-3p, hsa-miR-4531, hsa-miR-199a-3p, hsa-miR-502-3p, hsa-miR-4682, hsa-miR-6842-3p, hsa-miR-432-3p, hsa-miR-510-5p, hsa-miR-4457,
hsa-miR-3663-5p, hsa-miR-99b-3p, hsa-miR-874-3p, hsa-miR-33a-5p, hsa-miR-1910-5p, hsa-miR-6874-5p, hsa-miR-4500, hsa-miR-6795-5p, hsa-miR-6727-3p, hsa-miR-548i, hsa-miR-4662b, hsa-miR-5089-5p, hsa-miR-5087, hsa-miR-567, hsa-miR-4256, hsa-miR-1915-5p, hsa-miR-4264, hsa-miR-194-3p, hsa-miR-548aq-5p, hsa-miR-4758-3p, hsa-miR-24-2-5p, hsa-miR-3189-3p, hsa-miR-1207-3p, hsa-miR-2682-5p, hsa-miR-3133,
hsa-miR-1-3p, hsa-miR-511-3p, hsa-miR-8064, hsa-miR-328-3p, hsa-miR-3158-5p, hsa-miR-503-5p, hsa-miR-6737-5p, hsa-miR-4324, hsa-miR-6783-5p, hsa-miR-6761-5p, hsa-miR-8065, hsa-miR-3662, hsa-miR-4524a-3p, hsa-miR-6857-3p, hsa-miR-624-5p, hsa-miR-5010-5p, hsa-miR-650, hsa-miR-4483, hsa-miR-4534, hsa-miR-1178-5p, hsa-miR-4737, hsa-miR-7114-3p, hsa-miR-548ag, hsa-miR-7855-5p, hsa-miR-448,
hsa-miR-4794, hsa-miR-185-3p, hsa-miR-548ah-3p, hsa-miR-1207-5p, hsa-miR-3165, hsa-miR-205-5p, hsa-miR-150-5p, hsa-miR-1179, hsa-miR-6847-5p, hsa-miR-143-5p, hsa-miR-126-5p, hsa-miR-3658, hsa-miR-188-3p, hsa-miR-1272, hsa-miR-1910-3p, hsa-miR-4272, hsa-miR-141-3p, hsa-miR-6885-3p, hsa-miR-4666a-5p, hsa-miR-3160-5p, hsa-miR-383-5p, hsa-miR-1289, hsa-miR-5690, hsa-miR-6845-3p, hsa-miR-6832-5p,
hsa-miR-181b-5p, hsa-miR-4488, hsa-miR-27a-3p, hsa-miR-516b-5p, hsa-miR-362-3p, hsa-miR-6728-5p, hsa-miR-4429, hsa-miR-1199-5p, hsa-miR-342-3p, hsa-miR-29b-1-5p, hsa-miR-16-5p, hsa-miR-29b-3p, hsa-miR-4456, hsa-miR-758-3p, hsa-miR-3138, hsa-miR-1267, hsa-miR-410-5p, hsa-miR-1202, hsa-miR-4729, hsa-miR-384, hsa-miR-4677-5p, hsa-miR-3650, hsa-miR-93-3p, hsa-miR-642a-5p, hsa-miR-187-5p,
hsa-miR-2909, hsa-miR-4307, hsa-miR-361-3p, hsa-miR-92a-3p, hsa-miR-372-3p, hsa-miR-3977, hsa-miR-548h-3p, hsa-miR-4753-5p, hsa-miR-3137, hsa-miR-423-5p, hsa-miR-130a-5p, hsa-miR-6514-5p, hsa-miR-6083, hsa-miR-873-5p, hsa-miR-4776-5p, hsa-miR-5192, hsa-miR-190a-3p, hsa-miR-1307-3p, hsa-miR-30c-2-3p, hsa-miR-6836-5p, hsa-miR-98-5p, hsa-miR-19a-5p, hsa-miR-507, hsa-miR-615-5p, hsa-miR-1471,
hsa-miR-484, hsa-miR-146a-5p, hsa-miR-4482-5p, hsa-miR-6780b-5p, hsa-miR-188-5p, hsa-miR-541-3p, hsa-miR-4735-3p, hsa-miR-5194, hsa-miR-135b-5p, hsa-miR-4728-5p, hsa-miR-6508-3p, hsa-miR-885-3p, hsa-miR-6133, hsa-miR-3617-5p, hsa-miR-4757-3p, hsa-miR-4632-5p, hsa-miR-4696, hsa-miR-6764-5p, hsa-miR-655-5p, hsa-miR-7150, hsa-miR-10b-5p, hsa-miR-3191-3p, hsa-miR-93-5p, hsa-miR-1228-5p, hsa-miR-16-1-3p,
hsa-miR-5002-5p, hsa-miR-3689a-3p, hsa-miR-4647, hsa-miR-28-5p, hsa-miR-7111-3p, hsa-miR-15a-5p, hsa-miR-6503-3p, hsa-miR-6887-5p, hsa-miR-640, hsa-miR-3176, hsa-miR-410-3p, hsa-miR-378j, hsa-miR-3126-5p, hsa-miR-34b-3p, hsa-miR-196b-5p, hsa-miR-3622a-3p, hsa-miR-5703, hsa-miR-8056, hsa-miR-7847-3p, hsa-miR-3646, hsa-miR-4436a, hsa-miR-7107-3p, hsa-miR-4453, hsa-miR-569, hsa-miR-331-3p,
hsa-miR-1229-3p, hsa-miR-3689c, hsa-miR-4447, hsa-miR-4261, hsa-miR-8055, hsa-miR-758-5p, hsa-miR-421, hsa-miR-3919, hsa-miR-562, hsa-miR-613, hsa-let-7e-5p, hsa-miR-6884-3p, hsa-miR-151b, hsa-miR-6716-5p, hsa-miR-3664-3p, hsa-miR-936, hsa-miR-4639-3p, hsa-miR-6799-5p, hsa-miR-377-5p, hsa-miR-6812-5p, hsa-miR-200c-3p, hsa-miR-6500-5p, hsa-miR-654-5p, hsa-miR-579-3p, hsa-miR-3976,
hsa-miR-3622b-3p, hsa-miR-519d-3p, hsa-miR-548s, hsa-miR-29a-3p, hsa-miR-492, hsa-miR-6868-5p, hsa-miR-92a-1-5p, hsa-miR-4659b-3p, hsa-miR-765, hsa-miR-7977, hsa-miR-4777-3p, hsa-miR-411-5p, hsa-miR-6715b-3p, hsa-miR-4649-5p, hsa-miR-548ap-5p, hsa-miR-508-3p, hsa-miR-34c-5p, hsa-miR-4463, hsa-miR-136-5p, hsa-miR-4436b-5p, hsa-miR-766-5p, hsa-miR-6716-3p, hsa-miR-4700-5p, hsa-miR-1260a, hsa-miR-668-3p,
hsa-miR-4724-5p, hsa-miR-4778-3p, hsa-miR-548au-5p, hsa-miR-8069, hsa-miR-30b-5p, hsa-miR-548ac, hsa-miR-6838-3p, hsa-miR-5197-3p, hsa-miR-1305, hsa-miR-556-5p, hsa-miR-5584-5p, hsa-miR-8087, hsa-miR-4755-5p, hsa-miR-6889-3p, hsa-miR-4781-5p, hsa-miR-497-5p, hsa-miR-661, hsa-miR-548d-5p, hsa-miR-593-3p, hsa-miR-6763-5p, hsa-miR-6760-5p, hsa-miR-6805-3p, hsa-miR-5193, hsa-miR-761, hsa-miR-3620-3p,
hsa-miR-5692a, hsa-miR-6769a-5p, hsa-miR-561-3p, hsa-miR-651-5p, hsa-miR-6715b-5p, hsa-miR-363-5p, hsa-miR-6880-5p, hsa-miR-186-5p, hsa-miR-4638-3p, hsa-miR-485-3p, hsa-miR-6511b-3p, hsa-miR-4764-5p, hsa-miR-519b-3p, hsa-miR-6852-3p, hsa-miR-3934-5p, hsa-miR-5787, hsa-miR-6724-5p, hsa-miR-409-3p, hsa-miR-100-5p, hsa-miR-3921, hsa-miR-25-3p, hsa-miR-6801-5p, hsa-miR-539-3p, hsa-miR-5582-5p, hsa-miR-6771-5p,
hsa-miR-3907, hsa-miR-6827-3p, hsa-miR-3679-5p, hsa-miR-4799-5p, hsa-miR-4804-5p, hsa-miR-548aw, hsa-miR-500a-3p, hsa-miR-140-5p, hsa-miR-6511a-5p, hsa-miR-128-3p, hsa-miR-551b-5p, hsa-miR-4513, hsa-miR-4672, hsa-miR-7106-5p, hsa-miR-4779, hsa-miR-4738-3p, hsa-miR-595, hsa-miR-548ab, hsa-miR-1-5p, hsa-miR-1293, hsa-let-7g-5p, hsa-miR-371b-3p, hsa-miR-1284, hsa-miR-4284, hsa-miR-155-3p,
hsa-miR-646, hsa-miR-132-3p, hsa-miR-570-5p, hsa-miR-4635, hsa-miR-92b-3p, hsa-miR-3144-5p, hsa-miR-6735-5p, hsa-miR-5191, hsa-miR-103a-2-5p, hsa-miR-3187-3p, hsa-miR-3909, hsa-miR-6509-3p, hsa-miR-221-3p, hsa-miR-4700-3p, hsa-miR-6878-5p, hsa-miR-329-3p, hsa-miR-5587-3p, hsa-miR-6751-5p, hsa-miR-5006-5p, hsa-miR-6753-3p, hsa-miR-4750-3p, hsa-miR-545-5p, hsa-miR-6124, hsa-miR-6511a-3p, hsa-miR-191-5p,
hsa-miR-4789-3p, hsa-miR-6740-5p, hsa-miR-1912-3p, hsa-miR-6779-5p, hsa-miR-214-5p, hsa-miR-4538, hsa-miR-106b-3p, hsa-miR-1306-5p, hsa-miR-324-3p, hsa-miR-875-3p, hsa-miR-548av-5p, hsa-miR-30e-5p, hsa-miR-6127, hsa-miR-4689, hsa-miR-6765-5p, hsa-miR-204-3p, hsa-miR-3183, hsa-miR-5003-5p, hsa-miR-3691-3p, hsa-miR-141-5p, hsa-miR-1976, hsa-miR-6821-3p, hsa-miR-130a-3p, hsa-miR-4772-3p, hsa-miR-450a-2-3p,
hsa-miR-3622a-5p, hsa-miR-4664-5p, hsa-miR-5581-3p, hsa-miR-34a-3p, hsa-miR-5683, hsa-miR-3160-3p, hsa-miR-5704, hsa-miR-1249-5p, hsa-miR-4793-3p, hsa-miR-298, hsa-miR-302f, hsa-miR-5001-5p, hsa-miR-1225-3p, hsa-miR-154-5p, hsa-miR-206, hsa-miR-18a-5p, hsa-miR-6764-3p, hsa-miR-6820-5p, hsa-miR-769-3p, hsa-miR-519a-5p, hsa-miR-4524a-5p, hsa-miR-196a-5p, hsa-miR-6804-5p, hsa-miR-422a, hsa-miR-4438,
hsa-miR-18a-3p, hsa-miR-4266, hsa-miR-497-3p, hsa-miR-3911, hsa-miR-6812-3p, hsa-miR-548z, hsa-miR-2467-5p, hsa-miR-30d-5p, hsa-miR-376a-3p, hsa-miR-769-5p, hsa-miR-6721-5p, hsa-miR-148a-3p, hsa-miR-1199-3p, hsa-miR-3202, hsa-miR-506-3p, hsa-miR-499a-5p, hsa-miR-153-5p, hsa-miR-6770-5p, hsa-miR-4790-3p, hsa-miR-149-5p, hsa-miR-5006-3p, hsa-miR-591, hsa-miR-151a-3p, hsa-miR-1286, hsa-miR-4512,
hsa-miR-6871-3p, hsa-miR-892b, hsa-miR-3064-3p, hsa-miR-6879-5p, hsa-miR-4436b-3p, hsa-miR-4294, hsa-miR-4724-3p, hsa-miR-1226-3p, hsa-miR-6769b-5p, hsa-miR-6511b-5p, hsa-miR-7-2-3p, hsa-miR-1255a, hsa-miR-6856-3p, hsa-miR-663a, hsa-miR-1243, hsa-miR-3975, hsa-miR-520a-3p, hsa-miR-6838-5p, hsa-miR-620, hsa-miR-142-3p, hsa-miR-7158-3p, hsa-miR-4771, hsa-miR-142-5p, hsa-miR-1287-3p, hsa-miR-4313,
hsa-let-7c-5p, hsa-miR-193a-5p, hsa-miR-4633-3p, hsa-miR-548e-5p, hsa-miR-214-3p, hsa-miR-4270, hsa-miR-186-3p, hsa-miR-5196-5p, hsa-miR-548t-5p, hsa-miR-6077, hsa-miR-1263, hsa-miR-5196-3p, hsa-miR-25-5p, hsa-miR-20a-3p, hsa-miR-616-5p, hsa-miR-4537, hsa-miR-518c-3p, hsa-miR-4652-5p, hsa-miR-4775, hsa-miR-2114-5p, hsa-miR-371b-5p, hsa-miR-330-3p, hsa-miR-2115-3p, hsa-miR-924, hsa-miR-4525,
hsa-miR-2115-5p, hsa-miR-208b-3p, hsa-miR-1226-5p, hsa-miR-6512-3p, hsa-miR-4659a-3p, hsa-miR-6842-5p, hsa-miR-2681-5p, hsa-miR-124-5p, hsa-miR-1227-3p, hsa-miR-4506, hsa-miR-3925-5p, hsa-miR-4695-5p, hsa-miR-125a-3p, hsa-miR-6819-3p, hsa-miR-3136-5p, hsa-miR-5688, hsa-miR-498-5p, hsa-miR-4705, hsa-miR-376c-3p, hsa-miR-4458, hsa-miR-4287, hsa-miR-216a-5p, hsa-miR-7151-5p, hsa-miR-4464, hsa-miR-570-3p,
hsa-miR-1292-5p, hsa-miR-4763-5p, hsa-miR-5694, hsa-miR-520f-3p, hsa-miR-19a-3p, hsa-miR-574-5p, hsa-miR-3667-3p, hsa-miR-6865-5p, hsa-miR-6726-5p, hsa-miR-4652-3p, hsa-miR-6507-3p, hsa-miR-3122, hsa-miR-6810-5p, hsa-miR-548d-3p, hsa-let-7b-3p, hsa-miR-3616-3p, hsa-miR-6758-5p, hsa-miR-4468, hsa-miR-6783-3p, hsa-miR-5700, hsa-miR-544a, hsa-let-7f-5p, hsa-miR-526a-5p, hsa-miR-4714-5p, hsa-miR-339-3p,
hsa-miR-4533, hsa-miR-9500, hsa-miR-552-3p, hsa-miR-3929, hsa-miR-4756-5p, hsa-miR-6753-5p, hsa-miR-3674, hsa-miR-548aq-3p, hsa-miR-6790-3p, hsa-miR-6069, hsa-miR-520c-3p, hsa-miR-488-5p, hsa-miR-199a-5p, hsa-miR-103b, hsa-miR-3928-3p, hsa-miR-548n, hsa-miR-5699-3p, hsa-miR-6732-5p, hsa-miR-7110-3p, hsa-miR-29c-3p, hsa-miR-148a-5p, hsa-miR-7845-5p, hsa-miR-4680-3p, hsa-miR-655-3p, hsa-miR-2355-5p,
hsa-miR-7110-5p, hsa-miR-616-3p, hsa-miR-5089-3p, hsa-miR-129-5p, hsa-miR-624-3p, hsa-miR-449c-5p, hsa-miR-4709-3p, hsa-miR-138-5p, hsa-miR-1252-3p, hsa-miR-4491, hsa-miR-4451, hsa-miR-1915-3p, hsa-miR-1178-3p, hsa-miR-6749-3p, hsa-miR-6774-5p, hsa-miR-1303, hsa-miR-4757-5p, hsa-miR-138-1-3p, hsa-miR-6873-5p, hsa-miR-148b-3p, hsa-miR-4717-5p, hsa-miR-4646-5p, hsa-miR-320c, hsa-miR-190b-5p, hsa-miR-3943,
hsa-miR-1295b-3p, hsa-miR-5692c, hsa-miR-378b, hsa-miR-4254, hsa-miR-432-5p, hsa-miR-152-3p, hsa-miR-365b-5p, hsa-miR-3666, hsa-miR-19b-3p, hsa-miR-6514-3p, hsa-miR-5093, hsa-miR-6893-5p, hsa-miR-3132, hsa-miR-1258, hsa-miR-548ak, hsa-miR-4668-3p, hsa-miR-4716-3p, hsa-miR-503-3p, hsa-miR-6855-3p, hsa-miR-4667-3p, hsa-miR-485-5p, hsa-miR-526b-3p, hsa-miR-3672, hsa-miR-3185, hsa-miR-6748-5p,
hsa-miR-6509-5p
